# Hyper-IgE Recurrent Infection Syndrome 5

Organism: Homo sapiens
Source: Rat Genome Database disease ontology annotations
Evidence codes: IAGP association of genotype and phenotype

A hyper IgE syndrome that has material basis in homozygous mutation in the IL6R gene on chromosome 1q21. (OMIM)

Genes annotated directly (1):
- IL6R (interleukin 6 receptor): IAGP from ClinVar; IAGP from OMIM; IAGP from ClinVar PMID:25741868; 1 more

Identifier: DOID:9000230
Synonyms: autosomal recessive hyper-IgE recurrent infection syndrome-5; HIES5; Hyper-IgE syndrome 5, autosomal recessive, with recurrent infections; IL6R-RELATED DISORDER
Parent terms: is a hyper IgE syndrome
